adult CNS neuron
Drosophila melanogaster, Alliance of Genome Resources curated wild-type expression

Any neuron that has its soma in the adult central nervous system.

Identifier: FBbt:00059274
Synonyms: adult central nervous system neuron
Parent terms: is a adult neuron; is a CNS neuron
Child terms with annotated genes: adult DN period neuron (32); adult optic lobe neuron (83); LN period neuron (53); AC thermosensory neuron (3); adult serotonergic LP2 neuron (4); adult serotonergic LP3 neuron (2); adult serotonergic SE neuron (2); adult serotonergic ALP neuron (2); adult serotonergic ADMP neuron (1); descending neuron of the outside anterior cluster (4); descending neuron of the gnathal ganglion (2); descending neuron of the posterior brain (12); adult dopaminergic neuron of gnathal ganglion (2); adult SMPad1 lineage neuron (2); adult CREa1 lineage neuron (1); adult FLAa3 lineage neuron (2); adult serotonergic PMP neuron (3); adult fruitless aSP-g neuron (3); adult SLPa&l1 lineage neuron (1); adult VPNl&d1 lineage neuron (1); adult WEDa2 lineage neuron (1); adult DM1 lineage neuron (2); adult SMPpd1 lineage neuron (1); adult ALl1 lineage neuron (14); adult SMPpv1 lineage neuron (1); adult LHl2 lineage neuron (1); adult ALv2 lineage neuron (1); adult ALlv1 lineage neuron (1); adult DM5 lineage neuron (1); adult AOTUv4 lineage neuron (2); adult VLPl&p1 lineage neuron (1); adult WEDd2 lineage neuron (1); adult VLPl&d1 lineage neuron (1); adult DL2 lineage neuron (6); adult ALad1 lineage neuron (7); adult DM3 lineage neuron (7); adult VLPl1 lineage neuron (1); adult PSa1 lineage neuron (1); adult SMPpv2 lineage neuron (1); adult DM2 lineage neuron (1); adult AOTUv3 lineage neuron (1); adult VLPa2 lineage neuron (1); adult EBa1 lineage neuron (20); adult DM6 lineage neuron (6); adult VLPa1 lineage neuron (1); adult SMPad3 lineage neuron (2); adult DL1 lineage neuron (5); adult ALv1 lineage neuron (7); adult VLPp1 lineage neuron (1); adult SMPad2 lineage neuron (2); adult VLPl2 lineage neuron (1); adult SLPpl1 lineage neuron (1); adult VLPd1 lineage neuron (6); adult SLPav2 lineage neuron (1); adult WEDd1 lineage neuron (1); adult VPNp1 lineage neuron (1); adult DM4 lineage neuron (4); adult CREa2 lineage neuron (5); adult posterior lateral protocerebrum-dorsal accessory calyx projection neuron (1); adult fruitless aSP-f neuron (2)
Further genes annotated only to more specific terms: 326

Genes expressed here (1):
- Frmd5 (FERM domain containing): (adult stage, in situ reporter) PMID:36206744
